# PHF10

Organism: Homo sapiens
Source: Harmonizome dataset NURSA Protein-Protein Interactions
Set type: interacting protein
Association: protein-protein associations by co-occurrence of proteins in complexes recovered using IP-MS
Measurement: protein complex by immuno-precipitation followed by mass spectrometry

PHD finger protein 10. This gene contains a predicted ORF that encodes a protein with two zinc finger domains. The function of the encoded protein is not known. Sequence analysis suggests that multiple alternatively spliced transcript variants are derived from this gene but the full-length nature of only two of them is known. These two splice variants encode different isoforms. A pseudogene for this gene is located on Xq28. [provided by RefSeq, Jul 2008] (NCBI Entrez Gene Database, 55274)

Genes (7):
- COLGALT1 (collagen beta(1-O)galactosyltransferase 1)
- PLOD1 (procollagen-lysine,2-oxoglutarate 5-dioxygenase 1)
- CCDC18 (coiled-coil domain containing 18)
- ATXN1L (ataxin 1 like)
- AHNAK (AHNAK nucleoprotein)
- SMARCD1 (SWI/SNF related BAF chromatin remodeling complex subunit D1)
- SMARCC1 (SWI/SNF related BAF chromatin remodeling complex subunit C1)

Link: http://www.ncbi.nlm.nih.gov/gene/55274
